# oligosaccharyltransferase complex

Organism: Dictyostelium discoideum
Source: Gene Ontology annotations
Aspect: cellular component
Evidence codes: IBA biological aspect of ancestor; IEA electronic annotation; ISS sequence or structural similarity

A protein complex that is found in the endoplasmic reticulum membrane of eukaryotes and transfers lipid-linked oligosaccharide precursor to asparagine residues on nascent proteins. The complex includes at least eight non-identical subunits. Different forms of the complex containing distinct subunits have been detected in mammals.

Genes annotated directly (5):
- DDB_G0279173 (hypothetical protein): part of, IEA; IBA
- DDB_G0288325 (UPF0197 transmembrane protein): part of, IEA
- ost2 (dolichyl-diphosphooligosaccharide-protein glycotransferase): part of, IEA; ISS; IBA
- ost4 (dolichyl-diphosphooligosaccharide-protein glycotransferase): part of, ISS
- swp1 (dolichyl-diphosphooligosaccharide-protein glycotransferase): part of, IEA; ISS; IBA

Genes annotated directly: part of, ISS; IBA (4):
ost1, ost3, stt3, wbp1

Identifier: GO:0008250
Synonyms: oligosaccharyl transferase complex; OST complex
Parent terms: is a membrane protein complex; is a endoplasmic reticulum protein-containing complex; is a transferase complex; part of endoplasmic reticulum membrane
